GO term: nucleotide metabolic process
Species: Nakaseomyces glabratus CBS 138
Database: Gene Ontology annotations
Description: The chemical reactions and pathways involving a nucleotide, a nucleoside that is esterified with (ortho)phosphate or an oligophosphate at any hydroxyl group on the glycose moiety; may be mono-, di- or triphosphate; this definition includes cyclic nucleotides (nucleoside cyclic phosphates).
Identifier: GO:0009117
Synonyms: nucleotide metabolism
Parent terms: is a nucleoside phosphate metabolic process
Child terms with annotated genes: purine nucleotide metabolic process (44); pyrimidine nucleotide metabolic process (8); nucleotide biosynthetic process (33); nucleotide catabolic process (14); cyclic nucleotide metabolic process (2); ribonucleotide metabolic process (36); 2'-deoxyribonucleotide metabolic process (3); diadenosine polyphosphate metabolic process (2); nicotinamide nucleotide metabolic process (19); flavin adenine dinucleotide metabolic process (1)
Aspect: biological process
Evidence codes: IEA electronic annotation

Genes annotated directly (2):
- CAGL0B00550g: acts upstream of or within, IEA
- CAGL0L04268g: acts upstream of or within, IEA

Further genes annotated to more specific terms (58):
CAGL0K10780g, CAGL0L09867g, CAGL0L01265g, GLK1, PGI1, CAGL0H02893g, ATP2, ADE2, CAGL0M13277g, CAGL0G04147g, CAGL0K05027g, CAGL0M10956g, RKI1, CAGL0K11297g, CAGL0I05698g, CAGL0B02794g, CAGL0K04235g, URA7, CAGL0K01705g, GND1, FBA1, SOL3, ATP6, CAGL0I01386g, CAGL0K02541g,
CAGL0G07425g, SOL2, PRS5, APT1, VMA1, CAGL0L04422g, VMA2, CAGL0J03146g, ATP9, CAGL0D03432g, PRS2, CAGL0B00638g, ATP8, CAGL0I04444g, CAGL0E05610g, CAGL0M12881g, URA3, TPI1, CAGL0G02893g, FMNAT, CAGL0A03366g, CAGL0K04499g, ATP16, CAGL0D00550g, CAGL0L09581g,
CAGL0L02607g, CAGL0H07887g, CAGL0L02805g, ATP1, CAGL0M00484g, CAGL0D03168g, CAGL0K06281g, CAGL0H07667g
